Organism: Mus musculus
Source: Mouse Genome Informatics, Mammalian Phenotype annotations of single-gene genotypes

Genes whose perturbation gives this phenotype (2):
- Nf1 (neurofibromin 1): Nf1<tm1Tyj>/Nf1<tm2Tyj> PMID:10591652
- Nf2 (neurofibromin 2): Nf2<tm1Gth>/Nf2<+> PMID:10887156

Phenotype: increased neurofibroma incidence
greater than the expected number of benign, encapsulated nerve sheath tumors composed of Schwann cells, in a specific population in a given time period; proliferation is disordered and includes portions of nerve fibers
Identifier: MP:0010314
Synonyms: increased fibroneuroma incidence
Parent terms: is a increased fibroma incidence; is a increased nervous system tumor incidence
